# lysophosphatidic acid phosphatase activity

Organism: Homo sapiens
Source: miEAA, miRPathDB GO Molecular function mature

microRNAs (1):
- hsa-miR-5197-5p
